Organism: Homo sapiens
Source: Enrichr library GWAS Catalog 2025
Set type: genes mapped to variants associated with a trait
Resource: https://www.ebi.ac.uk/gwas

Genes (18):
LRTM1, ADRA2A, TRIM27, GP6, IRAG1, PRNP, C2, SGCZ, NEURL1, PTPRD, PIK3CG, SHH, KCNQ1, PEAR1, HSD17B6, CSMD2, TSSK2, JMJD1C

Set: PLATELET AGGREGATION
